# Heimler syndrome 1

Organism: Homo sapiens
Source: Alliance of Genome Resources disease annotations
Evidence codes: IAGP association of genotype and phenotype

A peroxisomal biogenesis disorder that is characterized by sensorineural hearing loss, generalised enamel hypoplasia of the permanent dentition with normal primary dentition, and nail defects and has material basis in homozygous or compound heterozygous mutations in the PEX1 gene on chromosome 7q21.

Associated genes (1):
- PEX1 (peroxisomal biogenesis factor 1): implicated, IAGP

Identifier: DOID:0080623
Synonyms: bilateral sensorineural hearing loss, enamel hypoplasia and nail defects; Deafness Enamel Hypoplasia Nail Defects; Hearing Loss, Sensorineural, With Enamel Hypoplasia And Nail Defects; Heimler syndrome; HMLR1; PBD1C
Parent terms: is a autosomal recessive disease; is a peroxisomal biogenesis disorder; is a sensorineural hearing loss; is a amelogenesis imperfecta; is a Malformed Nails
